Organism: Homo sapiens
Source: Human Phenotype Ontology gene annotations

Genes with this phenotype in their diseases (2):
- TFR2 (transferrin receptor 2): TFR2-related hemochromatosis (ORPHA:225123, occasional)
- KITLG (KIT ligand): hyperpigmentation with or without hypopigmentation, familial progressive (OMIM:145250)

Phenotype: Progressive hyperpigmentation
Identifier: HP:0007505
Parent terms: is a Hyperpigmentation of the skin
